Organism: Homo sapiens
Source: Enrichr library Rare Diseases GeneRIF ARCHS4 Predictions
Set type: genes associated with a disease
Resource: https://www.ncbi.nlm.nih.gov/gene/about-generif

Genes (200):
CD80 CD274 LILRB1 APOL3 MOB3C STAT1 RASL11A PIM3 TOM1 METRNL IL15RA TRIM21 GBP1 WARS1 LCP2 CEBPB MGAT1 CXCL3 PLAUR RAB7B DRAM1 GRN CCRL2 CLCF1 CXCL10
EHD1 TSPAN33 CMPK2 IER3 LGMN CCR1 LILRB5 IL10RA GBP4 LILRA3 TNFAIP2 ZC3H12A IFIT1 IRAK2 GPR84 CXCL11 IL10 ANKRD22 TRAF1 OASL LITAF PARP14 TICAM1 APOL2 RIGI
HAPLN3 TNFRSF1B CD83 IL1RN MX1 IL2RA IRF5 MX2 GPR31 IFIH1 CD86 PSAP PIK3R5 FCAMR SRC IDO1 PLEK TRIP10 XXBAC-BPG116M5.17 EPSTI1 ACOD1 IFIT3 PLEKHO1 FPR3 NINJ1
AMPD3 SQOR FOLR2 EHD4 TFEC CD68 SAMD9 IFI35 USP18 CCR5 MAN2B1 SLAMF7 NEURL3 PDCD1LG2 ZNFX1 RIPK1 IL27 MMP19 CTSB IFI44 PFKFB3 NFKB2 ARHGAP31 CYP27B1 EMILIN2
NIPAL4 ADPRH C1QC TNIP3 SLC15A3 KMO BATF LACTB CD4 IFI6 PIK3AP1 IFNGR2 PML LAP3 IFNB1 SPHK1 PARP10 LGALS9 CD40 BCL2A1 C1QA SAMSN1 IFIT2 CCL3L1 OAS3
FCER1G GBP2 DUSP5 OAS2 PTPN1 SBNO2 HCK RELB SOCS3 P2RX7 CCR7 TNFSF9 SOD2 GRAMD1A PI4K2B IL1B MAPKAPK2 OSCAR STX11 IRF7 SLC43A2 SERPINB2 ICAM1 PARP12 MSC
TAP1 IL6 SLAMF1 SPSB1 COXFA4L3 FFAR3 BATF2 DHX58 GCH1 FLVCR2 SLC2A6 CCL3L3 NFKB1 CTSZ BCL3 LILRB2 OAS1 FTL TNFAIP8 TRIM25 TYMP LILRB4 RNF19B CASP5 OGFR
SOCS1 C3AR1 RSAD2 FCGRT IFI30 CTSL SIGLEC1 GPR132 GM2A UNC93B1 TNIP1 CD163 TNFSF10 GBP5 HELZ2 PILRA CCL3 DTX3L ABTB2 ISG20 ISG15 ADORA2A TNF DUSP2 NFKBIE

Gene set: Spotted fever
